# ZSCAN26 (zinc finger and SCAN domain containing 26)

Organism: Homo sapiens
Source: ChEA3, ARCHS4 co-expression library
Content: the 300 genes whose expression follows the factor's most closely across public RNA-seq samples

Co-expressed genes (300):
TREHP1, NMRK1, ADHFE1, SPTLC1P5, CYCSP52, CHKB, EIPR1, DRC2, NVL, MLLT11, TUBA1A, NREP, GSTA4, EZH1, TULP4, ACTR6, SOX11, LRRC37A2, ATAT1, EIF2S2P3, STMN1, RPL23AP23, CWF19L1, FNBP1L, MARCHF6,
CRMP1, PFN2, MAPK6P2, TTC3, MAP2, MAGED4B, MAP1B, YWHAQ, RBMY1A1, WSB1, SSBP2, TUBB2B, WDR82P1, TPM3P2, ATP5PBP6, GNG2, ST8SIA2, ARL6IP5, NPAT, DPYSL2, CUEDC2, DCX, RO60, HDAC2, FXYD6,
SRP9, BEX4, JPT1, BLCAP, ARHGEF3, SOX4, PJA1, SMIM11, TMEM14DP, DDX5, SMARCE1, DPYSL5, NACC1, ZC2HC1A, KIFAP3, GAPDHP20, ZNF260, USP11, MEAF6, UPF1, KLHL7, EIF4G1, SMARCE1P3, ASCL2, RNF13,
STMN4, CXADR, FAM120A, TRAV13-1, TAGLN3, WASH4P, PPP6R1, TUBB3, MORF4L1, TMSB15A, HDGF, TMEM35A, BTF3L4, FEZ1, RUFY3, MGAT4B, GET1, VTA1, PCDHB2, MAGED4, CLUH, CTNNA2, HNRNPL, SUPT6H, SAP130,
PKIA, ZNF598, BIN2P1, TUBB2A, ANXA11, CD200, COX20P1, TMEM169, TCEAL7, MAGED1, MINK1, ZNF559, RTN1, INTS1, INF2, SLC35F1, H3-3B, MAPK6P4, TPGS2, ACTR10, CCDC112, WDR48, TP53BP1, SEC16A, ZFHX4,
RTN3, GABARAPL2, ACVR2A, EIF3B, CALM2, TIA1, GDAP1, ELAVL4, CRB1, HNRNPUL1, MORN4, GATAD2A, U2AF2, FZD3, WNK3, GNG3, HDHD2, INA, TZMP1, WDR47, DNM2, CEP170, RAD23B, MAGED2, ZNF300,
PLEKHA5, NPLOC4, LRRC59, TERF2IP, TRIM28, SRP14, FOXG1, MAP2K2, MRFAP1L1, CAPNS1, DAZAP1, SLC4A2, CDH2, AKT1, AASDHPPT, NAP1L3, PRPF19, ERF, MACROH2A2, FAM171B, NOP9, SKP1, ZNF286A, SYT11, ATXN7L3,
PAFAH1B3, HSDL1, ZNF292, IRAK1, PCNX3, LRRC40, ESD, MIPEPP3, BEX1, HSF2, MYO1C, REEP1, RRBP1, ZC3H7B, ZNF594, HNRNPAB, ARF3, INPPL1, GIPC1, CHMP4B, TSC22D1, GSTT4, MYH9, RPL3P12, MOGS,
ZNF285, PRKCSH, DYNC1I2, SERINC1, RBFOX2, PNMA1, ZNF345, MAFK, SCRIB, PLCB3, MAPK10, BTBD10P1, ESRRA, TIAM2, CARM1, GNB2, ADGRL3, FAM229B, CENPB, RUNX1T1, ETNK1, PPP1R9A, SPAG16, GANAB, GRM7,
FBRS, ZDHHC5, DAAM1, LIX1, TRIM36, SMARCD2, BSCL2, CSRNP3, DVL1, CAPN15, PAFAH1B2, PIEZO1, RCN2, ACTN4, CHURC1-FNTB, RBM4B, TAF7, CCDC90B, ZNF512, SANBR, PNMA8A, MRPL16, ANKRD46, BLTP2, SRR,
FBXO21, KIF1C, MBIP, P4HB, LAMP1, ATL1, GLYR1, ITFG1, GCN1, SNRPN, GTF3A, NCOR2, PAK5, CNOT12, REXO1, JAKMIP2, NOVA1, SGCB, ZNF737, ARHGDIA, PTPA, PRRC2A, ELOVL6, SLC16A14, ZFP90,
AP3D1, SZRD1, ATXN10, UBE2E3, CLASP2, BCL9L, SLC44A5, MYEF2, RCC2, SLC27A4, FAM234B, CDC42BPB, PIK3R3, TUBB2BP1, NRXN3, VBP1, TBC1D9B, ZNF708, GAD1, ZNF138, ALYREF, NOL4L, KIAA0408, THAP6, FCF1
